Morphea
Homo sapiens, DisGeNET, all sources

UMLS: C1527383
Class: Disease or Syndrome

Score 0.3 or more (3):
CSF3 LMNA TNF

Score below 0.1, mostly text-mined (17):
CD34, ACTB, BCL2, DCN, GATA3, IFNA1, IFNA13, IFNB1, CXCL9, CCL11, SPARC, STAT3, TGFB1, TP53, VIM, BTG3, BNC2
